Organism: Homo sapiens
Source: miEAA, miRWalk GO mature

microRNAs (69):
hsa-miR-633, hsa-miR-140-5p, hsa-miR-330-3p, hsa-miR-34a-5p, hsa-miR-296-3p, hsa-miR-145-5p, hsa-miR-193b-3p, hsa-miR-361-5p, hsa-miR-20b-5p, hsa-miR-16-5p, hsa-miR-24-3p, hsa-miR-203a-3p, hsa-miR-146a-5p, hsa-miR-32-5p, hsa-miR-15b-5p, hsa-miR-29b-3p, hsa-miR-134-5p, hsa-miR-15a-5p, hsa-miR-195-5p, hsa-miR-21-5p, hsa-miR-19a-3p, hsa-miR-222-3p, hsa-miR-126-3p, hsa-miR-425-5p, hsa-miR-196a-5p,
hsa-miR-503-5p, hsa-miR-106a-5p, hsa-miR-520h, hsa-miR-150-5p, hsa-miR-133a-3p, hsa-miR-26a-5p, hsa-miR-147a, hsa-miR-200c-3p, hsa-miR-128-3p, hsa-miR-10a-5p, hsa-miR-378a-3p, hsa-miR-302d-3p, hsa-miR-424-5p, hsa-miR-504-5p, hsa-miR-26b-5p, hsa-miR-196b-5p, hsa-miR-877-3p, hsa-miR-17-5p, hsa-miR-335-5p, hsa-miR-520g-3p, hsa-miR-372-3p, hsa-miR-1301-3p, hsa-miR-200b-3p, hsa-miR-20a-5p, hsa-miR-107,
hsa-miR-29c-3p, hsa-miR-101-3p, hsa-miR-93-5p, hsa-miR-155-5p, hsa-miR-9-5p, hsa-miR-205-5p, hsa-miR-34b-3p, hsa-miR-484, hsa-miR-935, hsa-miR-373-3p, hsa-miR-125a-5p, hsa-miR-34b-5p, hsa-miR-361-3p, hsa-miR-383-5p, hsa-miR-92a-3p, hsa-miR-1296-5p, hsa-miR-100-5p, hsa-miR-744-5p, hsa-miR-106b-5p

microRNA set: GO0031334 positive regulation of protein complex assembly
